Organism: Homo sapiens
Source: Enrichr library PheWeb 2019
Set type: genes mapped to variants associated with a trait
Resource: http://pheweb.sph.umich.edu/

Genes (14):
- DIS3L2 (DIS3 like 3'-5' exoribonuclease 2)
- CACNA1E (calcium voltage-gated channel subunit alpha1 E)
- CSMD1 (CUB and Sushi multiple domains 1)
- ESRRB (estrogen related receptor beta)
- SLC10A2 (solute carrier family 10 member 2)
- NRP1 (neuropilin 1)
- EDIL3 (EGF like and discoidin domains 3)
- ROR2 (ROR family WNT receptor 2)
- PPP2R5A (protein phosphatase 2 regulatory subunit B'alpha)
- RNF32-DT (RNF32 divergent transcript)
- PPARA (peroxisome proliferator activated receptor alpha)
- SLC13A3 (solute carrier family 13 member 3)
- MYO16 (myosin XVI)
- BTBD9 (BTB domain containing 9)

Set: Benign neoplasm of lymph nodes
